Organism: Homo sapiens
Source: PanelApp Australia gene panels (green: diagnostic grade; amber: borderline; red: low evidence)

Genes on the panel (277):
- ABCA1: green, (both monoallelic and biallelic; HDL deficiency, familial, 1, MIM# 604091; Tangier disease, MIM# 205400) PMID:10431237 PMID:10431236
- ABCC8: green, (both monoallelic and biallelic; Diabetes mellitus, permanent neonatal, 6; Hyperinsulinemic hypoglycemia, familial, 1, 256450)
- ABCG5: green, (biallelic; Sitosterolaemia 2, MIM# 618666)
- ABCG8: green, (biallelic; Sitosterolemia 1, MIM# 210250) PMID:32546081 PMID:23556150
- ACTA2: green, (monoallelic; Aortic aneurysm, familial thoracic 6, MIM# 611788)
- ACTB: green, (monoallelic; Syndromic thrombocytopaenia) PMID:30315159
- ACTC1: green, (monoallelic; Cardiomyopathy, dilated, 1R, MIM# 613424; Cardiomyopathy, hypertrophic, 11, MIM# 612098) PMID:26432839 PMID:20600154
- ACTN1: green, (monoallelic; Bleeding disorder, platelet-type, 15, MIM# 615193) PMID:23434115
- ACVRL1: green, (monoallelic; Telangiectasia, hereditary hemorrhagic, type 2, MIM# 600376) PMID:34012068
- ADAMTS13: green, (biallelic; Thrombotic thrombocytopenic purpura, hereditary, MIM# 274150) PMID:30312976 PMID:11586351
- AKT2: green, (monoallelic; Diabetes mellitus, type II, 125853; Severe insulin resistance, partial lipodystrophy and diabetes) PMID:17327441 PMID:15166380
- ALMS1: green, (biallelic; Alstrom syndrome)
- ALPK3: green, (both monoallelic and biallelic (but biallelic mutations cause a more severe disease form); Cardiomyopathy, familial hypertrophic 27, MIM#618052) PMID:27106955 PMID:26846950
- ALPL: green, (both monoallelic and biallelic; disorder of bone metabolism; Hypophosphatasia)
- ANKRD26: green, (monoallelic; Thrombocytopaenia 2, MIM# 188000) PMID:21211618
- ANO5: green, (monoallelic; Gnathodiaphyseal dysplasia MIM#166260) PMID:30712070 PMID:29175271
- ANO6: green, (biallelic; MONDO:0009885; Scott syndrome, MIM# 262890) PMID:21107324 PMID:27879994
- AP3B1: green, (biallelic; Hermansky-Pudlak syndrome 2, MIM# 608233; MONDO:0011997) PMID:10024875 PMID:11809908
- APC: green, (monoallelic; Adenomatous polyposis coli, MIM# 175100)
- APOA1: green, (both monoallelic and biallelic; Hypoalphalipoproteinaemia, primary, 2, intermediate, MIM# 619836) PMID:16023124
- APOA5: green, (both monoallelic and biallelic; Hyperchylomicronemia)
- APOB: green, (both monoallelic and biallelic; Hypobetalipoproteinemia, Hypercholesterolemia)
- APOC2 (apolipoprotein C2): green, (biallelic; Hyperlipoproteinemia, type Ib MIM#207750) PMID:32280258 PMID:32292609
- APOE: green, (both monoallelic and biallelic; Sea-blue histiocyte disease, Dysbetalipoproteinemia, familial (Hyperlipoproteinemia), Lipoprotein glomerulopathy)
- ARPC1B: green, (biallelic; Immunodeficiency 71 with inflammatory disease and congenital thrombocytopenia, MIM# 617718) PMID:29127144 PMID:27965109
- ATP7B: green, (biallelic; Wilson disease, MIM# 277900)
- B3GALT6: green, (biallelic; Spondyloepimetaphyseal dysplasia with joint laxity, type 1, with or without fractures, MIM# 271640, MONDO:0010075) PMID:23664118 PMID:23664117
- B4GALT7: green, (biallelic; Ehlers-Danlos syndrome, spondylodysplastic type, 1, MIM# 130070) PMID:26940150
- BAG3: green, (monoallelic; Cardiomyopathy, dilated, 1HH, MIM# 613881; MONDO:0013479) PMID:25448463 PMID:24623017
- BAG5: green, (biallelic; Cardiomyopathy, dilated, 2F, MIM# 619747) PMID:35044787
- BAP1: green, (monoallelic; Tumour predisposition syndrome, MIM#614327)
- BLOC1S3: green, (biallelic; Hermansky-Pudlak syndrome 8, MIM# 614077; MONDO:0013560) PMID:32687635 PMID:16385460
- BLOC1S5: green, (biallelic; Hermansky Pudlak syndrome type 11, MIM#619172)
- BLOC1S6: green, (biallelic; Hermansky-pudlak syndrome 9, MIM# 614171) PMID:29054114 PMID:33543539
- BMP1: green, (biallelic; Osteogenesis imperfecta, type XIII , MIM#614856) PMID:25214535 PMID:25402547
- BMPR1A: green, (monoallelic; Polyposis, juvenile intestinal, MIM# 174900)
- BRCA1: green, (monoallelic; Breast-ovarian cancer, familial, 1, MIM# 604370)
- BRCA2: green, (monoallelic; Breast-ovarian cancer, familial, 2, MIM#612555)
- C1QBP: green, (biallelic; Combined oxidative phosphorylation deficiency 33, MIM#617713) PMID:28942965
- CACNA1C: green, (monoallelic; Long QT syndrome 8, MIM# 618447; Timothy syndrome, MIM# 601005) PMID:31983240
- CACNA1S: green, (monoallelic; Malignant hyperthermia susceptibility 5, MIM# 601887)
- CALM1: green, (monoallelic; Long QT syndrome 14 616247; Ventricular tachycardia, catecholaminergic polymorphic, 4 614916) PMID:31170290
- CALM2: green, (monoallelic; Long QT syndrome 15 616249; idopathic VF) PMID:31983240 PMID:31170290
- CALM3: green, (monoallelic; Long QT syndrome 16, MIM# 618782) PMID:25460178 PMID:31454269
- CASQ2: green, (both monoallelic and biallelic; Ventricular tachycardia, catecholaminergic polymorphic, 2, MIM# 611938) PMID:16908766 PMID:11704930
- CASR: green, (both monoallelic and biallelic (but biallelic mutations cause a more severe disease form); severe hypercalcemia, bone demineralization, multiple fractures; Hyperparathyroidism, neonatal, MIM# 239200) PMID:22620673
- CCDC134 (coiled-coil domain containing 134): green, (biallelic; Osteogenesis imperfecta, type XXII, MIM#619795) PMID:32181939 PMID:35019224
- CDC42: green, (monoallelic; Takenouchi-Kosaki syndrome, MIM#616737) PMID:29394990
- CDK4: green, (monoallelic; Melanoma, cutaneous malignant, MIM#609408)
- CDKN2A: green, (monoallelic)
- CHST14: green, (biallelic; Ehlers-Danlos syndrome, musculocontractural type 1, MIM# 601776)
- COL1A1: green, (monoallelic; Osteogenesis imperfecta)
- COL1A2 (collagen type I alpha 2 chain): green, (both monoallelic and biallelic; Combined osteogenesis imperfecta and Ehlers-Danlos syndrome 2, MIM# 619120)
- COL3A1: green, (monoallelic; Ehlers-Danlos syndrome, vascular type, MIM# 130050)
- COPB2: green, (both monoallelic and biallelic; Osteoporosis, childhood- or juvenile-onset, with developmental delay, MIM# 619884) PMID:34450031
- CREB3L1: green, (biallelic; Osteogenesis imperfecta, type XVI, 616229) PMID:24079343 PMID:29936144
- CRTAP: green, (biallelic; Osteogenesis imperfecta, type VII MIM#610682) PMID:21955071 PMID:17192541
- CSRP3: green, (monoallelic; Cardiomyopathy, hypertrophic, 12, MIM# 612124) PMID:18505755 PMID:30681346
- CYCS: green, (monoallelic; Thrombocytopenia 4, MIM# 612004) PMID:24326104 PMID:30051457
- CYP27A1: green, (biallelic; Cerebrotendinous xanthomatosis MIM#213700) PMID:30720493 PMID:20301583
- CYP2C19: green, (biallelic; DRUG METABOLISM, POOR, CYP2C19-RELATED, MEPHENYTOIN, POOR METABOLISM OF, INCLUDED OMEPRAZOLE, POOR METABOLISM OF, INCLUDED PROGUANIL, POOR METABOLISM OF, INCLUD) PMID:12464799
- CYP2C9: green, (monoallelic; Tolbutamide poor metabolizer, Warfarin sensitivity MIM# 122700) PMID:12893985
- CYP3A5: green, (monoallelic; Hypertension, salt-sensitive essential, susceptibility to MIM#145500)
- CYP4F2: green, (biallelic; Warfarin dosage sensitivity MIM# 122700) PMID:25370453 PMID:20555338
- DES: green, (monoallelic; Arrhythmogenic right ventricular cardiomyopathy; Cardiomyopathy, dilated, 1I, MIM# 604765) PMID:23168288 PMID:20423733
- DIAPH1: green, (monoallelic; Deafness, autosomal dominant 1, with or without thrombocytopenia, MIM# 124900) PMID:26912466
- DMD: green, (x-linked; Cardiomyopathy, dilated, 3B (MIM#302045)) PMID:26066469
- DPYD: green, (both monoallelic and biallelic; Dihydropyrimidine dehydrogenase deficiency MIM#274270; 5-fluorouracil toxicity MIM#274270)
- DSC2: green, (both monoallelic and biallelic (but biallelic mutations cause a more severe disease form); Arrhythmogenic right ventricular dysplasia 11, MIM# 610476; Arrhythmogenic right ventricular dysplasia 11 with mild palmoplantar keratoderma and woolly hair, MI) PMID:28339476 PMID:18957847
- DSG2: green, (monoallelic; Arrhythmogenic right ventricular dysplasia 10, MIM# 610193) PMID:33831308
- DSP: green, (both monoallelic and biallelic; Dilated cardiomyopathy with woolly hair, keratoderma, and tooth agenesis, MIM# 615821; Carvajal syndrome) PMID:24938629 PMID:20864495
- DTNBP1: green, (biallelic; MONDO:0013559; Hermansky-Pudlak syndrome 7, MIM# 614076) PMID:23364359 PMID:30990103
- EIF2B1: green, (monoallelic; Neonatal diabetes mellitus, MONDO:0016391, EIF2B1-related) PMID:31882561
- ENG: green, (monoallelic; Telangiectasia, hereditary hemorrhagic, type 1, MIM# 187300) PMID:34012068
- ETV6: green, (monoallelic; Thrombocytopaenia 5, MIM# 616216) PMID:25807284 PMID:25581430
- F10: green, (biallelic; Factor X deficiency, MIM# 227600; MONDO:0009212) PMID:2567188 PMID:10746568
- F11: green, (both monoallelic and biallelic (but biallelic mutations cause a more severe disease form); Factor XI deficiency, autosomal dominant 612416; Factor XI deficiency, autosomal recessive, MIM#612416) PMID:18446632 PMID:15026311
- F13A1: green, (biallelic; Factor XIIIA deficiency, MIM# 613225; MONDO:0013187) PMID:1644910 PMID:10027709
- F13B: green, (biallelic; Factor XIIIB deficiency, MIM#613235) PMID:26247044 PMID:20331752
- F2: green, (both monoallelic and biallelic; {Pregnancy loss, recurrent, susceptibility to, 2} 614390 AD; Dysprothrombinemia 613679 AR) PMID:30297698
- F5: green, (both monoallelic and biallelic; MONDO:0009210; Factor V deficiency, MIM# 227400)
- F7: green, (biallelic; MONDO:0009211; Factor VII deficiency, MIM# 227500) PMID:12181036
- F8: green, (x-linked; Thrombophilia 13, X-linked, due to factor VIII defect, MIM# 301071; MONDO:0010602) PMID:2986011 PMID:3097553
- F9: green, (x-linked; Haemophilia B, MIM# 306900; Thrombophilia, X-linked, due to factor IX defect, MIM# 300807) PMID:33656538 PMID:34015304
- FBN1: green, (monoallelic; Marfan syndrome, MIM# 154700)
- FERMT3: green, (biallelic; Leukocyte adhesion deficiency, type III, MIM# 612840)
- FGA: green, (biallelic; Afibrinogenemia, congenital (MIM#202400)) PMID:17295221 PMID:11739173
- FGB: green, (biallelic; Afibrinogenaemia, congenital, MIM# 202400; Hypofibrinogenaemia, congenital, MIM# 202400) PMID:12393540 PMID:16195396
- FGG: green, (biallelic; Afibrinogenaemia, congenital, MIM# 202400; Hypofibrinogenaemia, congenital, MIM# 202400) PMID:3337908 PMID:11001903
- FHL1: green, (x-linked; Emery-Dreifuss muscular dystrophy 6, X-linked, MIM# 300696)
- FHOD3 (formin homology 2 domain containing 3): green, (monoallelic; Cardiomyopathy, familial hypertrophic, 28, MIM# 619402) PMID:30442288 PMID:33586461
- FKBP10: green, (biallelic; Osteogenesis imperfecta, type XI, 610968)
- FKRP (fukutin related protein): green, (biallelic; Muscular dystrophy-dystroglycanopathy (limb-girdle), type C, 5, 607155)
- FLI1: green, (both monoallelic and biallelic; Bleeding disorder, platelet-type, 21, MIM# 617443) PMID:28255014 PMID:24100448
- FLNA: green, (x-linked; Macrothrombocytopaenia) PMID:32299270
- FLNC: green, (monoallelic; Cardiomyopathy, familial hypertrophic, 26; Arrhythmogenic right ventricular cardiomyopathy) PMID:28356264 PMID:30411535
- G6PD: green, (x-linked; Haemolytic anaemia)
- GATA1: green, (x-linked; Thrombocytopenia, X-linked, with or without dyserythropoietic anemia, MIM# 300367)
- GATA4: green, (monoallelic) PMID:20854389 PMID:27810688
- GATA6: green, (monoallelic; Pancreatic agenesis and congenital heart defects, 600001; Persistent truncus arteriosus, 217095)
- GBA1: green, (biallelic; Gaucher disease)
- GCK (glucokinase): green, (both monoallelic and biallelic (but biallelic mutations cause a more severe disease form); Hyperinsulinemic hypoglycemia, familial, 3, AD (MIM#602485); MODY, type II, AD (MIM#125851)) PMID:19790256
- GFI1B: green, (both monoallelic and biallelic; Bleeding disorder, platelet-type, 17 MIM#187900) PMID:24325358 PMID:28041820
- GGCX: green, (biallelic; Vitamin K-dependent clotting factors, combined deficiency of, 1, MIM# 277450) PMID:32785662 PMID:26758921
- GLA: green, (x-linked; Fabry disease (MIM# 301500)) PMID:30681346
- GNE: green, (biallelic; Thrombocytopaenia; Myopathy) PMID:30171045 PMID:25257349
- GORAB: green, (biallelic; Geroderma osteodysplasticum, MIM# 231070)
- GP1BA: green, (both monoallelic and biallelic; MONDO:0007930; MONDO:0008332) PMID:24934643
- GP1BB: green, (both monoallelic and biallelic; Macrothrombocytopaenia; Bernard-Soulier syndrome, type B, MIM# 231200) PMID:33813986 PMID:33657022
- GP6: green, (biallelic; Bleeding disorder, platelet-type, 11, MIM# 614201; MONDO:0013623) PMID:19549989 PMID:23815599
- GP9: green, (biallelic; Bernard-Soulier syndrome, type C, MIM# 231200) PMID:32030720 PMID:8049428
- GPIHBP1: green, (biallelic; Hyperlipoproteinemia, type ID)
- HCN4: green, (monoallelic; Sick sinus syndrome 2, MIM# 163800) PMID:15123648 PMID:16407510
- HFE: green, (biallelic; Haemochromatosis, MIM# 235200)
- HNF1A: green, (monoallelic; MODY, type III , MIM#600496) PMID:34012068
- HNF1B (HNF1 homeobox B): green, (monoallelic; Transient neonatal diabetes; RCAD)
- HNF4A: green, (monoallelic; Fanconi renotubular syndrome 4, with maturity-onset diabetes of the young  616026; MODY1, 125850) PMID:28242437
- HPS1: green, (biallelic; MONDO:0008748; Hermansky-Pudlak syndrome 1, MIM# 203300) PMID:9497254
- HPS3: green, (biallelic; Hermansky-Pudlak syndrome 3, MIM# 614072; MONDO:0013555) PMID:30990103 PMID:11455388
- HPS4: green, (biallelic; Hermansky-Pudlak syndrome 4, MIM# 614073; MONDO:0013556) PMID:12664304 PMID:11836498
- HPS5: green, (biallelic; Hermansky-Pudlak syndrome 5 (MIM#614074)) PMID:28296950 PMID:32725903
- HPS6: green, (biallelic; Hermansky-Pudlak syndrome 6, MIM# 614075; MONDO:0013558) PMID:12548288 PMID:19843503
- HRG: green, (monoallelic; Thrombophilia 11 due to HRG deficiency, MIM# 613116) PMID:11057869 PMID:8236132
- IFITM5: green, (monoallelic; Osteogenesis imperfecta type V, MIM#610967) PMID:22863195 PMID:22863190
- IKZF5: green, (monoallelic; Thrombocytopaenia 7, MIM#619130) PMID:31217188
- INS: green, (both monoallelic and biallelic; Maturity Onset Diabetes of the Young (Dominant); Diabetes mellitus, type 1, 125852)
- INSR: green, (both monoallelic and biallelic; Pineal Hyperplasia, Insulin-Resistant Diabetes Mellitus, And Somatic Abnormalities; Diabetes Mellitus, Insulin-Resistant, With Acanthosis Nigricans) PMID:8288049
- ITGA2B: green, (both monoallelic and biallelic; Glanzmann thrombasthaenia 1, MIM# 273800; MONDO:000855) PMID:21454453 PMID:8282784
- ITGB3: green, (monoallelic; Bleeding disorder, platelet-type, 24, MIM#619271; MONDO:0008552) PMID:19336737 PMID:20081061
- JUP: green, (biallelic; Arrhythmogenic right ventricular dysplasia 12 MIM# 611528; Naxos disease MIM# 601214) PMID:17924338 PMID:33831308
- KCNH2: green, (monoallelic; Long QT syndrome 2, MIM# 613688; Short QT syndrome) PMID:31983240
- KCNJ11: green, (monoallelic; Diabetes mellitus, trans; Maturity Onset Diabetes of the Young (Dominant))
- KCNJ2: green, (monoallelic; Short QT syndrome; long QT syndrome) PMID:31983240 PMID:34557911
- KCNQ1: green, (both monoallelic and biallelic (but biallelic mutations cause a more severe disease form); Jervell and Lange-Nielsen syndrome 220400; Long QT syndrome 1, MIM# 192500) PMID:20301308 PMID:34557911
- KDELR2 (KDEL endoplasmic reticulum protein retention receptor 2): green, (biallelic; Increased susceptibility to fractures; Bowing of the legs) PMID:33053334
- KDSR: green, (biallelic; Erythrokeratodermia variabilis et progressiva 4, MIM# 617526; severe thrombocytopaenia) PMID:28774589 PMID:30467204
- KLHL24: green, (biallelic; Cardiomyopathy, familial hypertrophic, 29, with polyglucosan bodies, MIM# 620236) PMID:27798626 PMID:30715372
- LAMP2: green, (x-linked; Danon disease, MIM#300257) PMID:25228319 PMID:27165304
- LCAT: green, (biallelic; Disorders of high density lipoprotein metabolism; Norum disease MIM#245900) PMID:30720493 PMID:6624548
- LDLR: green, (both monoallelic and biallelic; Hypercholesterolemia, familial, 1, MIM# 143890)
- LDLRAP1: green, (biallelic; Hypercholesterolemia, familial, 4, MIM# 603813) PMID:4351242
- LIPA: green, (biallelic; Wolman disease, Cholesterol ester storage disease)
- LIPC: green, (both monoallelic and biallelic; Inherited mixed hyperlipidaemias; Hepatic lipase deficiency MIM#614025) PMID:1671786 PMID:12777476
- LMAN1: green, (biallelic; MONDO:0009206; Combined factor V and VIII deficiency, MIM# 227300) PMID:16304051 PMID:9546392
- LMF1: green, (biallelic; Combined lipase deficiency)
- LMNA: green, (monoallelic; Cardiomyopathy, dilated, 1A, MIM# 115200) PMID:33947203
- LOX: green, (monoallelic; Aortic aneurysm, familial thoracic 10, MIM# 617168) PMID:30675029 PMID:30071989
- LPL: green, (both monoallelic and biallelic; Lipoprotein lipase deficiency, Hyperlipoproteinemia, Combined hyperlipidemia, familial)
- LRP5: green, (monoallelic; Osteopetrosis, autosomal dominant 1, MIM# 607634)
- LYST: green, (biallelic; Chediak-Higashi syndrome, MIM# 214500)
- MAX: green, (monoallelic; {Pheochromocytoma, susceptibility to} 171300) PMID:34012068
- MCFD2: green, (biallelic; Factor V and factor VIII, combined deficiency of, MIM# 613625; MONDO:0013331) PMID:16304051 PMID:18391077
- MECOM: green, (monoallelic; Radioulnar synostosis with amegakaryocytic thrombocytopenia 2, MIM# 616738)
- MED12: green, (x-linked; Lujan-Fryns syndrome, MIM# 309520)
- MEN1: green, (monoallelic; Multiple endocrine neoplasia 1, MIM# 131100)
- MESD: green, (biallelic; Osteogenesis imperfecta, type XX, MIM# 618644) PMID:31564437
- MLH1: green, (monoallelic; Colorectal cancer, hereditary nonpolyposis, type 2, MIM# 609310)
- MPI: green, (biallelic; MPI-CDG MONDO:0011257; Congenital disorder of glycosylation, type Ib, MIM# 602579) PMID:32266963 PMID:10980531
- MPIG6B: green, (biallelic; Thrombocytopenia, anemia, and myelofibrosis, MIM# 617441) PMID:29898956 PMID:31276734
- MPL: green, (biallelic; Thrombocytopenia, congenital amegakaryocytic, MIM# 604498) PMID:11133753
- MSH2: green, (monoallelic; Colorectal cancer, hereditary nonpolyposis, type 1, MIM# 120435)
- MSH6: green, (monoallelic; Colorectal cancer, hereditary nonpolyposis, type 5, MIM# 614350)
- MT-RNR1: green, (mitochondrial; Deafness, mitochondrial, modifier of MIM# 580000)
- MTTP: green, (biallelic; Inherited hypolipidaemias; Abetalipoproteinemia MIM#200100) PMID:30720493 PMID:27604308
- MYBPC3: green, (both monoallelic and biallelic (but biallelic mutations cause a more severe disease form); Cardiomyopathy, dilated, 1MM, MIM# 615396; Left ventricular noncompaction 10, MIM# 615396) PMID:30681346 PMID:20378854
- MYH11: green, (monoallelic; Aortic aneurysm, familial thoracic 4, MIM# 132900)
- MYH7: green, (monoallelic; MONDO:0013262; Cardiomyopathy, dilated, 1S, MIM# 613426) PMID:30874888 PMID:25935763
- MYH9: green, (monoallelic; Macrothrombocytopenia and granulocyte inclusions with or without nephritis or sensorineural hearing loss, MIM# 155100)
- MYL2: green, (monoallelic; Cardiomyopathy, hypertrophic, 10, MIM# 608758) PMID:30681346
- MYL3: green, (both monoallelic and biallelic; Cardiomyopathy, hypertrophic, 8, MIM# 608751) PMID:30681346
- MYLK (myosin light chain kinase): green, (monoallelic; Aortic aneurysm, familial thoracic 7, MIM# 613780)
- NBAS: green, (biallelic; Short stature, optic nerve atrophy, and Pelger-Huet anomaly, MIM# 614800; immunodeficiency) PMID:29955634 PMID:27789416
- NBEAL2 (neurobeachin like 2): green, (biallelic; Gray platelet syndrome, MIM# 139090) PMID:21765412 PMID:21765411
- NEUROD1: green, (both monoallelic and biallelic; MATURITY-ONSET DIABETES OF THE YOUNG, TYPE 6; Maturity-Onset Diabetes Of The Young) PMID:10545951 PMID:26773576
- NEXN: green, (monoallelic; Cardiomyopathy, dilated, 1CC, MIM# 613122) PMID:28416588 PMID:27532257
- NF2 (NF2, moesin-ezrin-radixin like (MERLIN) tumor suppressor): green, (monoallelic; Neurofibromatosis, type 2, MIM# 101000)
- NOTCH1: green, (monoallelic; Aortic aneurysm) PMID:26820064 PMID:25963545
- NOTCH2: green, (monoallelic; Hajdu-Cheney syndrome (MIM#102500)) PMID:21378989 PMID:21378985
- NUDT15: green, (other; Thiopurines, poor metabolism of, 2 MIM# 616903) PMID:26878724
- P2RY12: green, (both monoallelic and biallelic; MONDO:0012354; Bleeding disorder, platelet-type, 8, MIM# 609821) PMID:29117459 PMID:11196645
- P3H1: green, (biallelic; Osteogenesis imperfecta, type VIII, (MIM# 610915)) PMID:18566967 PMID:17277775
- P4HB: green, (monoallelic; Cole-Carpenter syndrome 1, MIM#112240) PMID:25683117 PMID:30063094
- PALB2: green, (monoallelic; {Breast cancer, susceptibility to} 114480) PMID:34012068
- PAX6: green, (monoallelic; diabetes; Aniridia 106210)
- PCSK9: green, (monoallelic; Hypercholesterolemia, familial, 3, MIM# 603776)
- PKP2: green, (monoallelic; Arrhythmogenic right ventricular dysplasia 9, MIM# 609040) PMID:33831308
- PLA2G4A: green, (monoallelic; Gastrointestinal ulceration, recurrent, with dysfunctional platelets, MIM# 618372) PMID:23268370 PMID:25102815
- PLAU: green, (monoallelic; Quebec platelet disorder, MIM# 601709) PMID:20007542
- PLN: green, (monoallelic; Cardiomyopathy, hypertrophic, 18 (MIM #613874); Cardiomyopathy, dilated, 1P, MIM# 609909) PMID:33947203 PMID:30681346
- PLOD2: green, (biallelic; Bruck syndrome 2, MIM# 609220) PMID:12881513 PMID:22689593
- PLS3: green, (x-linked; Bone mineral density QTL18, osteoporosis)
- PMS2: green, (monoallelic; Colorectal cancer, hereditary nonpolyposis, type 4, MIM# 614337)
- PPARG: green, (monoallelic; FPLD3; Lipodystrophy, familial partial, type 3)
- PPIB: green, (biallelic; Osteogenesis imperfecta, type IX, MIM# 259440) PMID:32392875 PMID:19781681
- PRDM16: green, (monoallelic; Left ventricular noncompaction 8 MIM#615373; Cardiomyopathy, dilated, 1LL MIM#615373) PMID:34540771 PMID:34935411
- PRKAG2: green, (monoallelic; Cardiomyopathy, hypertrophic 6, MIM# 600858) PMID:30681346
- PRKG1: green, (monoallelic; Aortic aneurysm, familial thoracic 8, MIM# 615436)
- PTCH1: green, (monoallelic; Holoprosencephaly 7, MIM# 610828)
- PTEN: green, (monoallelic; Cowden syndrome 1, MIM# 158350)
- PTPN11: green, (monoallelic; Noonan syndrome 1, MIM# 163950)
- RASGRP2: green, (biallelic; Bleeding disorder, platelet-type, 18, MIM# 615888) PMID:32041177 PMID:24958846
- RB1: green, (monoallelic; Retinoblastoma MONDO:0008380)
- RBM20: green, (monoallelic; Cardiomyopathy, dilated, 1DD MIM#613172 AD) PMID:33947203 PMID:30871351
- RBM8A: green, (biallelic; Thrombocytopenia-absent radius syndrome, MIM# 274000)
- RET: green, (monoallelic; Multiple endocrine neoplasia IIB, MIM# 162300; Multiple endocrine neoplasia IIA, MIM# 171400)
- RUNX1: green, (monoallelic; Platelet disorder, familial, with associated myeloid malignancy, MIM# 601399) PMID:10508512
- RYR1: green, (monoallelic; {Malignant hyperthermia susceptibility 1}, MIM#145600)
- RYR2: green, (monoallelic; Ventricular tachycardia, catecholaminergic polymorphic, 1, MIM# 604772; Arrhythmogenic right ventricular dysplasia 2 , MIM#600996)
- SCN5A: green, (monoallelic; Heart block, nonprogressive; Atrial fibrillation, familial, 10) PMID:21824921 PMID:22766342
- SDHAF2: green, (monoallelic; Paragangliomas 2, MIM# 601650)
- SDHB: green, (monoallelic; Paragangliomas 4, MIM# 115310)
- SDHC: green, (monoallelic; Paragangliomas 3, MIM# 605373)
- SDHD: green, (monoallelic; Pheochromocytoma, MIM# 171300; Paragangliomas 1, with or without deafness, MIM# 168000)
- SEC24D: green, (biallelic; Cole-Carpenter syndrome 2, MIM# 616294) PMID:26467156 PMID:27942778
- SERPINE1: green, (both monoallelic and biallelic (but biallelic mutations cause a more severe disease form); Plasminogen activator inhibitor-1 deficiency, MIM# 613329) PMID:15650551 PMID:9207454
- SERPINF1: green, (biallelic; Osteogenesis imperfecta, type VI, MIM# 613982) PMID:28689307
- SERPINF2: green, (both monoallelic and biallelic; Alpha-2-plasmin inhibitor deficiency, MIM# 262850) PMID:10583218 PMID:31441040
- SERPINH1 (serpin family H member 1): green, (biallelic; Osteogenesis imperfecta)
- SGMS2: green, (monoallelic; Calvarial doughnut lesions with bone fragility with or without spondylometaphyseal dysplasia MIM#126550) PMID:32028018 PMID:30779713
- SKI: green, (monoallelic; Shprintzen-Goldberg syndrome, MIM# 182212)
- SLC2A10: green, (biallelic; Arterial tortuosity syndrome, MIM# 208050)
- SLC37A4: green, (monoallelic; liver dysfunction; Congenital disorder of glycosylation) PMID:33964207
- SLC40A1: green, (monoallelic; Hemochromatosis, type 4 606069)
- SLCO1B1 (solute carrier organic anion transporter family member 1B1): green, (other; Hyperbilirubinemia, Rotor type, digenic	MIM# 237450) PMID:19952871 PMID:5152405
- SLFN14: green, (monoallelic; Bleeding disorder, platelet-type, 20, MIM# 616913) PMID:26280575 PMID:26769223
- SMAD3: green, (monoallelic; Loeys-Dietz syndrome 3, MIM# 613795)
- SMAD4: green, (monoallelic; Juvenile polyposis/hereditary hemorrhagic telangiectasia syndrome, MIM# 175050; Thoracic aortic aneurysm) PMID:30809044
- SP7: green, (biallelic; Osteogenesis imperfecta type 12, MONDO:0013460; Osteogenesis imperfecta, type XII, OMIM:613849) PMID:32413570 PMID:29382611
- SPARC: green, (biallelic; Osteogenesis imperfecta, type XVII, MIM# 616507) PMID:34462290 PMID:26027498
- SRC (SRC proto-oncogene, non-receptor tyrosine kinase): green, (monoallelic; Thrombocytopaenia 6, MIM# 616937) PMID:31204551 PMID:26936507
- STIM1: green, (monoallelic; Stormorken syndrome, MIM# 185070)
- SUFU: green, (both monoallelic and biallelic; SUFU-related neurodevelopmental disorder)
- TBX5: green, (monoallelic; Holt-Oram syndrome, MIM# 142900; Dilated cardiomyopathy) PMID:25725155 PMID:32236096
- TBXAS1: green, (biallelic; Ghosal hematodiaphyseal syndrome, MIM# 231095) PMID:18264100
- TECRL (trans-2,3-enoyl-CoA reductase like): green, (biallelic; Ventricular tachycardia, catecholaminergic polymorphic, 3, MIM# 614021) PMID:33367594 PMID:17666061
- TENT5A: green, (biallelic; Osteogenesis imperfecta, type XVIII, MIM# 617952)
- TGFB2: green, (monoallelic; Loeys-Dietz syndrome 4, MIM# 614816)
- TGFB3: green, (monoallelic; Loeys-Dietz syndrome 5, MIM# 615582)
- TGFBR1: green, (monoallelic; Loeys-Dietz syndrome 1, MIM# 609192)
- TGFBR2: green, (monoallelic; Loeys-Dietz syndrome 2, MIM# 610168)
- THBD: green, (monoallelic; Bleeding disorder) PMID:28267383 PMID:25564403
- THPO: green, (monoallelic; Thrombocythemia 1, MIM# 187950) PMID:10583217 PMID:9425899
- TMEM127: green, (monoallelic; {Pheochromocytoma, susceptibility to} 171300) PMID:34012068
- TMEM38B (transmembrane protein 38B): green, (biallelic; Osteogenesis imperfecta, type XIV , MIM#615066) PMID:23054245 PMID:28323974
- TMEM43: green, (monoallelic; Arrhythmogenic right ventricular dysplasia 5, MIM# 604400) PMID:22725725 PMID:21214875
- TNNC1: green, (monoallelic; MONDO:0012745; Cardiomyopathy, dilated, 1Z, MIM# 611879) PMID:17977476 PMID:33947203
- TNNI3: green, (both monoallelic and biallelic; Cardiomyopathy, dilated, 1FF, MIM# 613286; Cardiomyopathy, hypertrophic, 7 , MIM#613690) PMID:2226790 PMID:19590045
- TNNI3K: green, (monoallelic; Cardiac conduction disease with or without dilated cardiomyopathy, MIM# 616117) PMID:29355681 PMID:30010057
- TNNT2 (troponin T2, cardiac type): green, (monoallelic; Cardiomyopathy, familial restrictive, 3, MIM# 612422; Cardiomyopathy, dilated, 1D, MIM# 601494) PMID:20031601 PMID:33947203
- TNXB: green, (biallelic; Ehlers-Danlos syndrome, classic-like, 1, MIM# 606408)
- TP53: green, (monoallelic; Li-Fraumeni syndrome, MIM# 151623)
- TPM1: green, (monoallelic; Left ventricular noncompaction 9, MIM# 611878; Cardiomyopathy, hypertrophic, 3, MIM# 115196) PMID:11273725 PMID:30681346
- TPM4: green, (monoallelic; Bleeding disorder, platelet-type, 25, MIM# 620486) PMID:28134622 PMID:21153663
- TPMT: green, (both monoallelic and biallelic; Thiopurines, poor metabolism of, 1 MIM# 610460)
- TRDN: green, (biallelic; Long QT syndrome; Ventricular tachycardia, catecholaminergic polymorphic, 5, with or without muscle weakness, MIM# 615441) PMID:22422768 PMID:31983240
- TRIM63: green, (biallelic; Hypertrophic cardiomyopathy, MONDO:0005045) PMID:32451364 PMID:30681346
- TRPV6: green, (biallelic; Hyperparathyroidism, transient neonatal, MIM# 618188) PMID:29861107
- TSC1: green, (monoallelic; Tuberous sclerosis-1, MIM# 191100)
- TSC2: green, (monoallelic; Tuberous sclerosis-2, MIM# 613254)
- TTN: green, (monoallelic; Cardiomyopathy, dilated, 1G, MIM#604145) PMID:25589632 PMID:28045975
- TTR: green, (monoallelic; Amyloidosis, hereditary, transthyretin-related MIM#105210) PMID:28475415 PMID:35802134
- TUBB1: green, (monoallelic; Macrothrombocytopenia, autosomal dominant, TUBB1-related, MIM# 613112) PMID:31565851 PMID:29333906
- TULP3: green, (biallelic; Hepatorenocardiac degenerative fibrosis, MIM# 619902)
- UGT1A1 (UDP glucuronosyltransferase family 1 member A1): green, (both monoallelic and biallelic; Hyperbilirubinemia, familial transient neonatal MIM# 237900; Crigler-Najjar syndrome, type I MIM#218800)
- UQCRFS1: green, (biallelic; fetal bradycardia; Mitochondrial Complex III deficiency) PMID:31883641
- VCL: green, (monoallelic; Cardiomyopathy, dilated, 1W, MIM# 611407) PMID:11815424 PMID:26458567
- VHL: green, (monoallelic; von Hippel-Lindau syndrome , MIM#193300)
- VIPAS39: green, (biallelic; Arthrogryposis, renal dysfunction, and cholestasis 2, MIM# 613404)
- VKORC1: green, (biallelic; Vitamin K-dependent clotting factors, combined deficiency of, 2, MIM# 607473) PMID:14765194
- VPS33B: green, (biallelic; Arthrogryposis, renal dysfunction, and cholestasis 1, MIM# 208085) PMID:26399659 PMID:16896922
- VWF: green, (both monoallelic and biallelic; von Willebrand disease, type 1, MIM#193400; von Willibrand disease, type 3, MIM#277480)
- WAS: green, (x-linked; Wiskott-Aldrich syndrome, MIM# 301000; Thrombocytopenia, X-linked, MIM# 313900)
- WFS1: green, (both monoallelic and biallelic; diabetes insipidus or optic atrophy; ?Cataract 41,116400) PMID:27217304 PMID:27185633
- WIPF1: green, (biallelic; Wiskott-Aldrich syndrome 2, MIM# 614493) PMID:11869681 PMID:14757742
- WNT1: green, (biallelic; Osteogenesis imperfecta, type XV, MIM# 615220) PMID:23499310 PMID:23499309
- WT1: green, (monoallelic; Wilms' tumor MIM#194070) PMID:35802134
- XYLT2: green, (biallelic; Spondyloocular syndrome MIM#605822) PMID:26987875 PMID:26027496

Panel: Transplant Co-Morbidity
This panel was built for the Melbourne Genomics Health Alliance Transplant Clinical Change Project. It contains genes from the following panels, that may be actionable in the study cohort: - cardiomyopathy and arrhythmia adult superpanels - additional findings adult panel, minus STK11, MUTYH, BTD, OTC, GAA, RPE65 - AD nonsyndromic monogenic diabetes genes - dyslipidaemia - osteogenesis imperfecta - bleeding & platelet disorders - melanoma
Parent terms: is a Screening
